Organism: Homo sapiens
Source: Enrichr library Rare Diseases AutoRIF ARCHS4 Predictions
Set type: genes associated with a disease
Resource: https://amp.pharm.mssm.edu/geneshot/

Genes (200):
PROC, RIPK1, HPN, VASP, SLC43A2, SLC2A6, ACSL1, PRKCD, C1QC, GK, MMP9, EHBP1L1, PIK3R5, MAT1A, F11, NUCB1, CD163, PFKFB3, LACTB, TMEM63B, IER3, ITIH4, ABCC1, DHX58, CH507-9B2.1,
CPB2, LILRB2, SOCS3, NPL, ICAM1, OSCAR, IGF2R, CYP27A1, ABTB2, ELF4, ATP13A3, C8B, CD40, B4GALT5, CREG1, TOM1, LILRB5, STAB1, ALDH4A1, IL1B, TMBIM1, LILRB1, ZC3H12A, MOB3C, ALB,
ATF5, IFNGR2, TRAF1, TMEM127, GRN, CEBPB, FTCD, MMP19, NCF2, CMTR1, TNFRSF1B, N4BP1, CD68, OSGIN1, PTPN1, GRAMD1A, ARHGEF2, FGL1, MYO9B, CYP4A11, GRINA, F9, RELB, SOD2, SPHK1,
DOT1L, HCK, TICAM1, ZFYVE26, SQOR, MSC, ORM2, NFKB1, PIK3AP1, IRAK2, ADORA2A, TYMP, ARAP1, KHNYN, ITIH3, FCGRT, PIM3, MTND4P20, WDR81, DENND5A, TFE3, TRAPPC10, TGOLN2, ADGRE2, HGD,
ZNF592, ABCD1, FURIN, SLAMF7, SIGLEC9, BCL3, PILRA, TJP2, GPR84, CCR5, CCRL2, NINJ1, HP, FTL, MAN2B1, SLC66A2, USP12, TNFAIP2, SLC15A3, CHST15, MBL2, APOA5, GAK, PAH, TRIM25,
PPIF, PLEKHM2, STX11, AP5B1, SERPINF2, CTSB, ISY1-RAB43, RP5-966M1.6, PLG, MAPKAPK2, AQP9, LYN, ZDHHC5, CCR1, FLVCR2, TNIP1, RAB35, INSIG1, C9, GAA, EHD1, F2, SIGLEC1, RAB7B, EMILIN2,
PLEKHO2, C8A, LILRB4, CYP2C9, UNC93B1, NFKB2, HPR, OGFRL1, ZNF710, MAFG, RXRA, AFM, SUSD6, APOH, HELZ2, IL1RN, MGAT1, PACSIN2, ELL, PHRF1, CTSZ, AMPD3, C2, PSAP, CHMP4B,
NFKBIE, ARHGEF11, SRC, PLAUR, OGFR, SDS, KMO, IFI30, RAPGEF1, RNF19B, ITIH1, ASGR2, C5AR1, SERPINA1, EPOP, SBNO2, C3P1, LAMP1, ACSM5, SLC22A1, ARHGEF10L, STK40, SIRPA, CYP2C8, CXCL3

Gene set: Arena syndrome
